Organism: Homo sapiens
Source: Enrichr library HMDB Metabolites
Set type: enzymes and proteins linked to a metabolite
Resource: http://www.hmdb.ca/downloads

Genes (19):
- CAD (carbamoyl-phosphate synthetase 2, aspartate transcarbamylase, and dihydroorotase)
- ASNS (asparagine synthetase (glutamine-hydrolyzing))
- ASS1 (argininosuccinate synthase 1)
- DARS1 (aspartyl-tRNA synthetase 1)
- GLUD1 (glutamate dehydrogenase 1)
- ADSS1 (adenylosuccinate synthase 1)
- GAD1 (glutamate decarboxylase 1)
- ASPH (aspartate beta-hydroxylase)
- GAD2 (glutamate decarboxylase 2)
- DARS2 (aspartyl-tRNA synthetase 2, mitochondrial)
- SLC25A13 (solute carrier family 25 member 13)
- SLC25A12 (solute carrier family 25 member 12)
- ADSS2 (adenylosuccinate synthase 2)
- GOT1 (glutamic-oxaloacetic transaminase 1)
- GOT2 (glutamic-oxaloacetic transaminase 2)
- PAICS (phosphoribosylaminoimidazole carboxylase and phosphoribosylaminoimidazolesuccinocarboxamide synthase)
- ASPA (aspartoacylase)
- ASRGL1 (asparaginase and isoaspartyl peptidase 1)
- ACY3 (aminoacylase 3)

Set: L-Aspartic acid (HMDB00191)
